# Butyryl-CoA

Organism: Homo sapiens
Source: Harmonizome dataset HMDB Metabolites of Enzymes
Set type: metabolite
Association: protein-metabolite associations by manual literature curation
Measurement: association by literature curation

A short-chain fatty acyl-CoA that results from the formal condensation of the thiol group of coenzyme A with the carboxy group of butyric acid. (Chemical Entities of Biological Interest Ontology, CHEBI_15517)

Genes (104):
MOGAT3, AGPAT2, FABP2, ACSL5, ACADS, ALDH6A1, ACSM5, AGPAT5, FABP3, ACAD11, BCKDHB, ACSF2, ACADM, ACSL4, DBT, AGPAT3, GLYATL1, ACOT9, ACOT2, ACADVL, DGAT2, ACOX3, SLC27A1, ACAA2, SLC27A2,
ACSM3, ACSBG2, ACBD5, ACBD6, ECI2, SLC27A4, SCD, GPAM, ACSM6, ACSF3, GPAT4, BAAT, ACBD3, FAR1, ACAA1, ACADL, ACSM2B, HADHB, PPARD, NUDT7, HADHA, SOAT1, GLYAT, LPCAT4, ECHDC1,
ACOT1, AGPAT1, GNPAT, ACAT2, ACBD4, DGAT2L6, ACBD7, GPAT3, LPCAT1, DGAT1, AWAT1, SOAT2, MECR, GPAT2, BRD1, ACSL3, SLC27A3, ACSBG1, ACADSB, PPARA, ACSM2A, ACAD8, BCKDHA, LCLAT1, ACSL6,
IVD, ACAT1, ACOT4, DBI, LPCAT3, AGPAT4, MOGAT1, PECR, ACSL1, ACAD10, GCDH, ACOX1, ACOT7, GLYATL2, SLC27A5, ACOXL, ACSM1, ACSM4, AASDH, MOGAT2, AWAT2, ACOT11, FAR2, TRMO, LIPC,
PPARG, ACOX2, ACAD9, ACOT8

Link: http://www.hmdb.ca/metabolites/HMDB01088
